microRNA set: SLC22A5
Species: Homo sapiens
Database: miEAA, miRTarBase mature

microRNAs (3):
- hsa-miR-124-3p
- hsa-miR-148b-3p
- hsa-miR-9-5p
